Organism: Mus musculus
Source: miEAA, TransmiR Transcription factors precursor

microRNAs (18):
mmu-mir-6938, mmu-mir-6907, mmu-mir-7064, mmu-mir-5125, mmu-mir-1946b, mmu-mir-3061, mmu-mir-6948, mmu-mir-142b, mmu-mir-101c, mmu-mir-7026, mmu-mir-7068, mmu-mir-146a, mmu-mir-5619, mmu-mir-1929, mmu-mir-210, mmu-mir-6967-2, mmu-mir-6967-1, mmu-mir-688

microRNA set: Pou2af1
